# AC 915 oxalate

Organism: Homo sapiens
Source: Probes & Drugs

Targets (8):
- ALDH1A1 (aldehyde dehydrogenase 1 family member A1): biochemical pActivity 4.65
- BLM (BLM RecQ like helicase): biochemical pActivity 6.0
- CHRM1 (cholinergic receptor muscarinic 1): biochemical pActivity 4.78
- CYP1A2 (cytochrome P450 family 1 subfamily A member 2): biochemical pActivity 4.9
- CYP2D6 (cytochrome P450 family 2 subfamily D member 6 (gene/pseudogene)): biochemical pActivity 4.5
- KDM4E (lysine demethylase 4E): biochemical pActivity 4.6
- SIGMAR1 (sigma receptor chaperone 1): biochemical pActivity 8.31
- TSHR (thyroid stimulating hormone receptor): biochemical pActivity 4.5
